# postnatal

Organism: Homo sapiens
Source: Harmonizome dataset GeneRIF Biological Term Annotations
Set type: biological term
Association: gene-biological term associations from literature-supported statements describing functions of genes
Measurement: association by literature curation

The time period after birth.. The stage of the mother from immediately after the birth of offspring and extending for about six weeks (Experimental Factor Ontology, EFO_0002948)

Genes (174):
ACE, ADIPOQ, AFP, AGT, AKT3, ANKS1B, AQP2, AR, ARHGAP32, ASCL1, ATP7A, ATXN3, BACE1, BCL6, BDNF, BMI1, CACNA1A, CCL2, CFTR, CLDN18, CNR1, CNR2, COL2A1, CRHR1, CSH1,
CST3, CTF1, CTNNB1, CXCR4, CYP19A1, CYP2C19, CYP2C9, DDAH1, DIO3, DISC1, DLK1, DPYSL3, E2F3, EDNRB, EFNA5, EGFR, EN2, EPO, ERBB4, ERCC6, ESR1, FBN2, FBXO40, FGF16, FGF21,
FGF9, FGFR3, FLNA, FMR1, FOXG1, FOXM1, FOXN3, GATA4, GATA6, GH1, GHR, GHRL, GJB2, GRIN2A, GSK3B, GSX2, GUSB, H19, HBB, HMGA2, HNF1B, HNF4A, HOXA9, HR, HSD11B2,
HSPG2, IGF1, IGF1R, IGF2, IGFALS, IGFBP1, IGFBP4, IGFBP5, IHH, IKZF1, IL15, IL17A, INS, INSL3, ITGAX, KCNJ10, KLF4, KLRB1, KRAS, LDB3, LEP, LEPR, LGR5, LHB, LIG4,
LIN28B, LRP5, LTF, MAPT, MBD5, MC4R, MECP2, MIR148A, MIR29A, MITF, MSTN, MYC, MYCN, MYO1B, NASP, NCAM1, NFATC1, NOTCH1, NPAS3, NPFFR1, NPY, NR2E1, NR3C1, NR3C2, NR5A1,
NRIP1, NTF3, NUCB2, NXPH1, OLIG1, OLIG2, ONECUT1, OPRM1, OXTR, PAX6, PAX8, PINK1, PLCH2, PMP22, POSTN, PTH2R, RELN, REN, RETN, RIPOR2, RNU4ATAC, RTN4, RYR3, SCGB1A1, SFTPB,
SHH, SMARCD3, SMN1, SMN2, SNCA, STC1, TARDBP, TBXT, TCF7L2, TEK, TGFB1, THRB, TOR1B, TRPC3, TSHR, TWIST1, UCHL1, UCP3, USP16, VDR, VEGFA, VENTX, VHL, WWOX
